# X-linked adrenal hypoplasia congenita

Organism: Xenopus laevis
Source: Alliance of Genome Resources disease annotations
Evidence codes: IEA electronic annotation

An adrenal cortical hypofunction that is characterized by a reduction in adrenal gland function resulting from incomplete development of the adrenal cortex and has material basis in the nuclear receptor NR0B1 (DAX1) gene.

Associated genes (2):
- nr0b1.L (nuclear receptor subfamily 0 group B member 1 L homeolog): implicated via orthology, IEA based on NR0B1 (Hsa)
- nr0b1.S (nuclear receptor subfamily 0 group B member 1 S homeolog): implicated via orthology, IEA based on NR0B1 (Hsa)

Identifier: DOID:0080156
Synonyms: adrenal hypoplasia congenita; AHC; AHCH; AHC WITH HHG; AHC with isolated gonadotropin deficiency; AHX
Parent terms: is a X-linked recessive disease; is a adrenal cortical hypofunction; is a Adrenal Insufficiency
